Transcription factor: WT1 (WT1 transcription factor)
Organism: Homo sapiens
Source: UniBind robust binding sites (part 1 of 7)
Method: ChIP-seq peaks with a well-placed motif match, within 1000 bases of a transcription start site; from most of the collection's experiments

Genes with a site, most supported first (18099):
ENSG00000225880, LINC01128, ENSG00000230021, ENSG00000272438, SAMD11, ACAP3, MXRA8, VWA1, MIB2, NADK, GNB1, KCNAB2, ENSG00000226944, PLEKHG5, KLHL21, PHF13, PER3, RERE, ENO1, ENO1-AS1, PIK3CD, CLSTN1, KIF1B, PEX14, CASZ1,
EXOSC10, ENSG00000230337, MAD2L2, CLCN6, MTHFR, PLOD1, MFN2, AL096840.2, DHRS3, ENSG00000288927, PRDM2, TMEM51, TMEM51-AS1, FHAD1, DDI2, FBLIM1, FAM131C, CROCCP3, BX284668.6, ENSG00000290122, ATP13A2, ENSG00000288636, RCC2, UBR4, CAPZB,
MICOS10, ENSG00000158747, MICOS10-DT, ENSG00000270136, CAMK2N1, ECE1, RAP1GAP, CDC42, ENSG00000285752, ZBTB40, KDM1A, TEX46, ASAP3, ELOA, PNRC2, IFNLR1, GRHL3, ENSG00000232298, CLIC4, AUNIP, AL033528.2, PAQR7, STMN1, MIR3917, PAFAH2,
SH3BGRL3, ENSG00000289452, ARID1A, WDTC1, ENSG00000224311, TMEM222, MAP3K6, LOC105376892, AHDC1, DNAJC8, RCC1, SNHG12, TAF12, AL360012.1, RNU11, YTHDF2, SDC3, FABP3, SPOCD1, PTP4A2, LOC128031832, NHSL3, FNDC5, HPCA, PHC2,
ENSG00000233246, ZMYM1, CLSPN, AGO3, ADPRS, TRAPPC3, MAP7D1, MIR6732, YRDC, MTF1, RRAGC, RRAGC-DT, LOC130932201, MFSD2A, CAP1, ZFP69B, ZFP69B-DT, EXO5, ENSG00000238287, NFYC, ENSG00000272145, SCMH1, SCMH1-DT, CCDC30, ERMAP,
SVBP, SLC2A1, SLC2A1-DT, CCDC24, SLC6A9, DMAP1, RNF220, DYNLT4, ENSG00000290041, PTCH2, MUTYH, TOE1, PRDX1, NASP, ENSG00000289407, GPBP1L1, RAD54L, FAAH, MOB3C, CDKN2C, ENSG00000290102, OSBPL9, TUT4, ZYG11A, NDC1,
YIPF1, IFT25, LRRC42, TCEANC2, USP24, FGGY, HSD52, DOCK7, DOCK7-DT, ITGB3BP, EFCAB7, PGM1, CACHD1, RAVER2, JAK1, DNAJC6, ENSG00000290094, SLC35D1, ZZZ3, MIGA1, RNA5SP21, ADGRL2, SPATA1, GNG5, SSX2IP,
MCOLN3, DDAH1, HS2ST1, LRRC8C, LRRC8C-DT, ENSG00000271949, LRRC8D, ENSG00000272931, TGFBR3, EPHX4, ENSG00000289483, GFI1, ENSG00000224093, BCAR3, MIR760, AL049796.1, ABCD3, AC118469.2, CNN3, RWDD3, RWDD3-DT, CDC14A, TMEM167B, TMEM167B-DT, AL356488.2,
SCARNA2, MYBPHL, AMPD2, AHCYL1, KCNC4, RBM15, RBM15-AS1, KCNA2, INKA2-AS1, DDX20, LOC101928718, MOV10, RSBN1, AL137856.1, TRIM33, DENND2C, TRIM45, MAN1A2, LINC01145, GJA8, CIART, ENSG00000289041, FALEC, ENSG00000289457, MCL1,
CDC42SE1, MLLT11, ZNF687, ZNF687-AS1, CGN, CELF3, S100A11, S100A2, S100A1, S100A13, SNAPIN, INTS3, ENSG00000289935, DENND4B, HAX1, IL6R-AS1, UBE2Q1, ADAR, KCNN3, ENSG00000289103, EFNA4, EFNA4-EFNA3, SLC50A1, TRIM46, KRTCAP2,
THBS3, MTX1, RUSC1, RUSC1-AS1, ASH1L, MSTO1, ASH1L-AS1, DAP3, YY1AP1, RIT1, RXFP4, ARHGEF2, ARHGEF2-AS2, LAMTOR2, LMNA, MEX3A, MIR9-1HG, MEF2D, NES, CRABP2, METTL25B, ISG20L2, PRCC, ARHGEF11, SNHG28,
LOC124904434, TAGLN2, F11R, DEDD, ENSG00000289141, AL831711.1, POU2F1, ENSG00000272205, CD247, AL359962.3, GPR161, RABGAP1L, RABGAP1L-DT, CACYBP, LOC105371622, COP1, C1orf220, SOAT1, TOR1AIP1, AL353708.3, LHX4, GLUL, LAMC1, SMG7, SMG7-AS1,
C1orf21, C1orf21-DT, NIBAN1, RNF2, IVNS1ABP, GLRX2, Metazoa_SRP, ZBTB41, ENSG00000290127, LHX9, DDX59, DDX59-AS1, CAMSAP2, TMEM9, NAV1, IPO9-AS1, IPO9, TIMM17A, ARL8A, SYT2, ENSG00000228288, AC098934.4, ACTG1P25, ENSG00000291234, PPFIA4,
ENSG00000288925, SNRPE, ETNK2, PPP1R15B, ENSG00000288934, PIK3C2B, DSTYK, SLC45A3, NUCKS1, MAPKAPK2, CD55, G0S2, RCOR3, NEK2, NEK2-DT, LINC02608, PPP2R5A, AC092803.1, AC092803.4, ENSG00000237980, PROX1-AS1, PROX1, KCTD3, TGFB2, ENSG00000232480,
MTARC2, MTARC1, ENSG00000286231, AL929091.1, TLR5, LOC124904522, SUSD4, CAPN2, WDR26, ENAH, ENSG00000289602, PYCR2, ENSG00000255835, SDE2, ENSG00000289341, H3-3A, ENSG00000272562, PSEN2, ENSG00000288674, COQ8A, CDC42BPA, ZNF678, SNAP47, WNT9A, MRPL55,
IBA57-DT, OBSCN-AS1, LOC101927401, TRIM11, AL139288.1, CCSAP, PGBD5, LOC124904544, DISC1, SIPA1L2, MAP3K21, AL360006.1, GPR137B, RGS7, LOC124904601, AKT3, ZBTB18, DRC8, ENSG00000272195, AHCTF1, GTPBP4, AL359878.1, WDR37, PFKP, TASOR2,
ANKRD16, FBH1, IL15RA, PFKFB3, PFKFB3-AS1, SFMBT2, ENSG00000278982, CELF2, UPF2, DHTKD1, CAMK1D, CCDC3, OPTN, ENSG00000289266, MEIG1, NMT2, VIM, CACNB2, NEBL, ENSG00000231920, MIR1915, SKIDA1, MLLT10, AL358780.1, PIP4K2A,
MSRB2, ENSG00000286924, C10orf67, C10orf67-AS1, ARHGAP21, PRTFDC1, AL512598.1, ENSG00000285859, SELENOOLP, ACBD5, MAP3K8, ENSG00000289874, ZEB1, ZEB1-AS1, ENSG00000289412, ARHGAP12, KIF5B, EPC1, EPC1-AS1, ENSG00000233825, ITGB1, ITGB1-DT, PARD3, CUL2, CREM,
AL392046.1, CCNY, ENSG00000271335, HNRNPF, PARGP1, TIMM23, NCOA4, SGMS1, TFAM, SLC16A9, CCDC6, ANK3, CDK1, ARID5B, EGR2, REEP3, AC022387.2, SIRT1, HERC4, HNRNPH3, PBLD, VPS26A, HK1, COL13A1, TYSND1,
LRRC20, SGPL1, ENSG00000289738, PCBD1, UNC5B-AS1, CHST3, ASCC1, ANAPC16, DNAJB12, MICU1, DNAJC9, DNAJC9-AS1, PPP3CB, PPP3CB-AS1, USP54, ZSWIM8, VCL, KAT6B, ZNF503-AS2, ENSG00000272692, ZMIZ1-AS1, PPIF, TMEM254, ENSG00000230091, ANXA11,
GLUD1, FAS, ACTA2, PANK1, PANK1-AS1, KIF20B, AL157400.3, EXOC6, MYOF, CEP55, NOC3L, HELLS, PIK3AP1, LCOR, RRP12, AVPI1, MARVELD1, SLC25A28, ENSG00000260475, FBXW4, AC010789.2, NFKB2, C10orf95-AS1, TRIM8, PDCD11,
ATP5MK, GSTO1, ADD3, ADD3-AS1, MXI1, AL360182.2, TCF7L2, HSPA12A, CACUL1, IKZF5, ACADSB, ENSG00000226900, AL592071.1, RIC8A, RNH1, HRAS, PIDD1, TSPAN4, IGF2, NAP1L4, CARS1, AC108448.3, FAM86GP, ART5, SMPD1,
DENND2B, AKIP1, TMEM9B, ENSG00000254860, DENND5A, TMEM41B, WEE1, ENSG00000289518, LINC02709, SBF2-AS1, MICAL2, NCR3LG1, AC124798.2, KCNJ11, HPS5, GTF2H1, LDHA, TSG101, ENSG00000289499, SPTY2D1, E2F8, ENSG00000281880, WT1, WT1-AS, ENSG00000273677,
ENSG00000278822, EIF3M, HIPK3, CAPRIN1, LOC101929918, FJX1, PRR5L, API5, HSD17B12, ENSG00000254427, SLC35C1, LARGE2, PHF21A, AC116021.1, ENSG00000289990, DGKZ, MDK, ZNF408, ARHGAP1, ARFGAP2, MADD, SLC39A13, SLC39A13-AS1, PSMC3, KBTBD4,
NDUFS3, ZDHHC5, VPS37C, FADS2, AP001363.2, BSCL2, ZBTB3, TAF6L, AP001160.2, TMEM223, PLAAT3, RCOR2, FLRT1, TRPT1, NUDT22, FKBP2, PPP1R14B, PPP1R14B-AS1, PLCB3, ESRRA, PRDX5, RASGRP2, EHD1, PPP2R5B, ARL2,
ARL2-SNX15, ZFPL1, VPS51, ZNHIT2, AP003068.3, ENSG00000278952, SYVN1, CDC42EP2, LOC105369344, TIGD3, ENSG00000289231, SLC25A45, NEAT1, ENSG00000289883, MALAT1, AP000769.2, LTBP3, ENSG00000279093, EHBP1L1, ENSG00000289339, RELA, RELA-DT, RNASEH2C, CFL1, DRAP1,
C11orf68, KLC2, LOC124902694, MRPL11, PELI3, TOP6BL, SPTBN2, KDM2A, POLD4, AP003419.2, CLCF1, ENSG00000256514, CDK2AP2, ENSG00000289343, FAM86C1P, ENSG00000291186, FCHSD2, FAM168A, MRPL48, COA4, UCP2, AP003717.4, PGM2L1, AP001085.1, MIR548AL,
SERPINH1, PAK1, AP003680.1, INTS4, NDUFC2, NDUFC2-KCTD14, USP35, KCTD21, PICALM, TAF1D, BKGD, ENSG00000284057, FAM76B, CEP57, YAP1, YAP1-DT, TMEM123, TMEM123-DT, CUL5, AP003307.1, EXPH5, RDX, ARHGAP20, CFAP68, FDXACB1,
ENSG00000258529, DIXDC1, DLAT, NCAM1, FXYD6, FXYD6-FXYD2, KMT2A, DDX6, BCL9L, SLC37A4, C2CD2L, SCN3B, ROBO3, PKNOX2, ENSG00000149557, STT3A, AP001893.3, FOXRED1, SRPRA, KCNJ5-AS1, PRDM10, PRDM10-DT, ZBTB44-DT, ZBTB44, VPS26B,
NCAPD3, NINJ2, WNT5B, CCND2, ENSG00000285901, TIGAR, NTF3, ENSG00000255966, CHD4, ENSG00000285238, MLF2, PTMS, GPR162, P3H3, USP5, ATN1, AC018653.3, FOXJ2, RIMKLB, LOC105369728, ENSG00000291107, GABARAPL1, DUSP16, CREBL2, APOLD1,
HTR7P1, AC023790.2, ATF7IP, ENSG00000244573, ENSG00000290040, H4C16, MGST1, PLEKHA5, RECQL, GOLT1B, KCNJ8, CMAS, SOX5, AC087239.1, ENSG00000289928, SSPN-AS1, FAR2, TMTC1, IPO8, AC012673.1, CAPRIN2, ENSG00000291250, FGD4, DNM1L, CPNE8,
ENSG00000257718, DBX2, ENSG00000257319, PLEKHA8P1, ANO6, ARID2, SCAF11, ENSG00000289046, SLC38A1, SLC38A2, SLC38A4-AS1, RAPGEF3, SLC48A1, HDAC7, ZNF641, AC090115.1, ADCY6, ADCY6-DT, CACNB3, ARF3, ENSG00000272822, WNT10B, AC011603.3, PRKAG1, KMT2D,
TUBA1B, ENSG00000258017, TUBA1C, TROAP, C1QL4, DNAJC22, MCRS1, AQP6, RACGAP1, SMARCD1, ATF1, SLC11A2, CSRNP2, POU6F1, SCN8A, ACVRL1, ACVR1B, NR4A1AS, KRT8, KRT18, TNS2, TNS2-AS1, RARG, ESPL1, AAAS,
PCBP2, MAP3K12, TARBP2, AC023509.3, HOXC13, HOXC13-AS, HOXC9, NFE2, ENSG00000289854, PDE1B, BLOC1S1, ENSG00000258311, CD63, ERBB3, AC034102.6, MYL6, MYL6B-AS1, CS, ENSG00000257303, SPRYD4, STAT6, LRP1, NXPH4, R3HDM2, R3HDM2-DT,
DDIT3, LOC128125814, ARHGEF25, B4GALNT1, AGAP2, CYP27B1, EEF1AKMT3, ENSG00000257921, CTDSP2, ATP23, SLC16A7, PPM1H, Y_RNA, DPY19L2, SRGAP1, LEMD3, MSRB3, TMBIM4, ENSG00000228144, CAND1, CPSF6, YEATS4, RAB3IP, RAB3IP-DT, CNOT2,
PRANCR, TBC1D15, PHLDA1, ENSG00000257839, NAP1L1, ZDHHC17, SYT1, ENSG00000257191, PPP1R12A, PPP1R12A-AS1, SLC6A15, DUSP6, ENSG00000139323, POC1B-GALNT4, ATP2B1, ATP2B1-AS1, EEA1, SOCS2, SOCS2-AS1, CRADD, TMCC3, VEZT, FGD6, BLTP3B, BLTP3B-DT,
NT5DC3, ENSG00000257327, GLT8D2, HCFC2, CHST11, SLC41A2, TCP11L2, CORO1C, AC007637.1, GIT2, SH2B3, RASAL1, DDX54, RITA1, ENSG00000257359, TBX3, ENSG00000290033, WSB2, VSIG10, SUDS3, LOC124903031, BICDL1, RNF10, LOC128071547, CABP1,
SPPL3, ENSG00000286493, ENSG00000279001, P2RX4, CAMKK2, ANAPC5, TMEM120B, RHOF, PSMD9, ENSG00000256950, AC069503.4, LINC02985, MLXIP, B3GNT4, VPS33A, ENSG00000256861, ZCCHC8, DENR, RILPL2, MIR3908, ATP6V0A2, ZNF664, ENSG00000274874, TMEM132B, PUS1,
ENSG00000255992, FBRSL1, ENSG00000280311, ANKLE2, ZMYM2, PARP4, USP12, ENSG00000230641, LNX2, ENSG00000186184, FLT3, PAN3, FLT1, ENSG00000279393, UBL3, KATNAL1, UBE2L5, HMGB1, AL353648.1, USPL1, HSPH1, RFC3, TRPC4, ENSG00000287477, PROSER1,
NHLRC3, FOXO1, SLC25A15, DGKH, ENSG00000170919, ZC3H13, CPB2-AS1, LCP1, LRRC63, LRCH1, SUCLA2, RB1, RB1-DT, FNDC3A, AL161421.1, ENSG00000176124, DLEU2, INTS6, INTS6-AS1, NEK5, NEK3, VPS36, PCDH9, KLF12, TBC1D4,
UCHL3, ENSG00000261553, FBXL3, MYCBP2-AS1, MYCBP2, LOC127898562, SPRY2, ABCC4, DOCK9, ENSG00000260992, CLYBL, AL355338.1, ZIC2, PCCA, ENSG00000274605, ARGLU1, ENSG00000272274, IRS2, NAXD, NAXD-AS1, ING1, ANKRD10, AL442128.2, ARHGEF7, TUBGCP3,
ATP11A, ENSG00000274922, LAMP1, GRTP1, CDC16, UPF3A, CHAMP1, TEP1, NDRG2, CHD8, SALL2, LRP10, NRL, DCAF11, IPO4, AL136295.17, NFATC4, NOVA1, NOVA1-DT, SRP54, ENSG00000258704, PPP2R3C, NKX2-1, FOXA1, TTC6,
SEC23A, FBXO33, LOC105370460, DNAAF2, MAP4K5, ATL1, PYGL, FRMD6, ENSG00000258537, PTGER2, ENSG00000289424, GNPNAT1, GNPNAT1-DT, DLGAP5, SIX1, SIX4, ESR2, ZBTB25, ZBTB1, HSPA2, HSPA2-AS1, MAX, GPHN, PALS1, PLEKHH1,
ZFP36L1, ACTN1, TTC9, TTC9-DT, ENSG00000259115, MAP3K9, ENSG00000275630, SIPA1L1, ZNF410, NPC2, ISCA2, FOS, ENSG00000259687, JDP2, ENSG00000259319, ENSG00000289918, IRF2BPL, AC007686.3, CIPC, ENSG00000259164, FOXN3, FOXN3-AS1, CALM1, PPP4R3A, ATXN3,
CLMN, LINC02292, WARS1, WDR25, HSP90AA1, WDR20, ZNF839, ANKRD9, MIR4309, RCOR1, CKB, TRMT61A, ENSG00000260285, MIR4710, INF2, AL583722.2, ZBTB42, ENSG00000279140, CEP170B, AC100836.1, TJP1, AC022613.2, FAN1, AQR, ENSG00000259280,
MEIS2, SPRED1, GPR176, GPR176-DT, EIF2AK4, CCDC9B, BAHD1, RMDN3, GCHFR, VPS18, ENSG00000251161, ENSG00000285920, ITPKA, LTK, LOC105370791, JMJD7-PLA2G4B, JMJD7, AC020659.2, TUBGCP4, ZSCAN29, ENSG00000262560, FRMD5, CTDSPL2, ENSG00000259595, GALK2,
DTWD1, FAM227B, SLC27A2, SPPL2A, DMXL2, ARPP19, RAB27A, AC018926.2, AC018926.1, NEDD4, TCF12, ENSG00000285253, TCF12-DT, ALDH1A2, ENSG00000259285, RNF111, BNIP2, VPS13C, ENSG00000259251, TPM1, OAZ2, PLEKHO2, ENSG00000249240, AC013553.4, CLPX,
RAB11A, DIS3L, DIS3L-AS1, MAP2K1, SMAD6, ENSG00000259347, SMAD3, C15orf61, IQCH-AS1, CLN6, ENSG00000260007, ANP32A, TLE3, THSD4, CT62, PKM, PARP6, NEO1, CD276, STRA6, CCDC33, SEMA7A, CLK3, AC100835.1, CSK,
FAM219B, ENSG00000261779, NEIL1, ENSG00000275645, PTPN9, SNUPN, IMP3, ENSG00000246877, ENSG00000187812, ENSG00000291009, TMEM266, ISL2, LINGO1, ENSG00000280359, AC104758.2, CIB2, IDH3A, CHRNB4, MORF4L1, ENSG00000259642, ST20-MTHFS, ENSG00000259692, RPS17, ENSG00000284803, CPEB1,
ENSG00000260836, AP3B2, HDGFL3, UBE2Q2P1, LINC00933, PDE8A, AKAP13, MIR7706, AEN, ISG20, HAPLN3, MFGE8, POLG, POLG-DT, LOC105371031, TTLL13, ENSG00000261147, ZNF774, CRTC3, FURIN, UNC45A, RCCD1, ENSG00000258384, VPS33B, VPS33B-DT,
AC068831.6, ENSG00000284946, ENSG00000272888, RGMA, NR2F2-AS1, NR2F2, FAM169BP, LUNAR1, MEF2A, MPG, CAPN15, ENSG00000277142, WFIKKN1, FBXL16, UBE2I, AC120498.9, MAPK8IP3, AC005606.2, SYNGR3, NHERF2, DNASE1L2, RNPS1, ENSG00000260778, TEDC2, ENSG00000260874,
KREMEN2, PAQR4, TNFRSF12A, CLDN6, IL32, LINC00921, ENSG00000290183, TFAP4, ENSG00000288935, UBN1, GLYR1, EMP2, NTAN1, ARL6IP1, ENSG00000260342, SYT17, VPS35L, GPRC5B, REXO5, ERI2, AC005632.6, PLK1, CLN3, ENSG00000261832, ATP2A1,
ATP2A1-AS1, ENSG00000198106, ENSG00000289029, MAZ, AC009133.4, ENSG00000238045, SEZ6L2, LOC112694756, ALDOA, ZNF768, ENSG00000278922, ZNF747, ZNF747-DT, ENSG00000261459, ZNF629, IRX3, IRX5, ENSG00000289307, AMFR, LOC388282, RIPOR1, UTP4, CHTF8, DERPC, ST3GAL2,
CMTR2, AC009097.4, GABARAPL2, OSGIN1, AC092275.1, GSE1, ZFPM1, ZC3H18, ENSG00000289151, PIEZO1, SPIRE2, TUBB3, AC092143.2, RPH3AL-AS1, CRK, MYO1C, SLC43A2, RILP, MIR22, RTN4RL1, DPH1, MNT, RAP1GAP2, AC091153.4, ZMYND15,
CXCL16, PFN1, SLC16A11, ZBTB4, ENSG00000181222, DNAH2, ALOXE3, ENSG00000288993, VAMP2, SLC25A35, CFAP52, STX8, SNORD49A, MPRIP, AC104024.4, TRIM16L, EPN2, B9D1, AC124066.1, ALDH3A2, ENSG00000265916, USP22, KSR1, LYRM9, ENSG00000266202,
NLK, PYY2, SARM1, SPAG5, ENSG00000227543, BLTP2, PROCA1, TLCD1, AC010761.6, AC010761.2, FAM222B, FLOT2, AC024267.6, DHRS13, MYO18A, TAOK1, AC068025.1, MIR4523, ENSG00000290082, ANKRD13B, SSH2, BLMH, AC005562.1, ENSG00000290928, ENSG00000264538,
CRLF3, NF1, MIR4733HG, UTP6, ENSG00000264300, LRRC37B, TMEM132E, TMEM132E-DT, PIGW, MYO19, GGNBP2, MRM1, ENSG00000275613, LHX1-DT, ACACA, DUSP14, NPEPPSP1, AC006449.1, AC006449.2, PCGF2, RDM1P5, PNMT, GRB7, ORMDL3, LRRC3C,
AC090844.2, THRA, RAPGEFL1, RARA, SMARCE1, AC073508.3, KRT19, JUP, P3H4, FKBP10, NT5C3B, DHX58, KCNH4, AC099811.5, CAVIN1, ATP6V0A1, NAGLU, ENSG00000266929, MLX, PLEKHH3, EZH1, BECN1, PSME3, MIR6781, VAT1,
LINC00910, ENSG00000288909, ETV4, TMUB2, ASB16-AS1, UBTF, RUNDC3A, LOC124904009, FZD2, ACBD4, ENSG00000233483, ENSG00000267278, CRHR1, KANSL1, KANSL1-AS1, KPNB1, KPNB1-DT, SP2, ENSG00000264920, AC018521.4, CBX1, HOXB3, MIR10A, HOXB7, NGFR,
NXPH3, SPOP, DLX4, ITGA3, ENSG00000250282, TMEM92, CACNA1G, LOC101927253, AC005921.2, AC005920.1, AC005920.3, SPAG9, NME2, MBTD1, UTP18, CUEDC1, AC015813.4, VEZF1, ENSG00000280233, SUPT4H1, SMG8, YPEL2, DHX40, CLTC, AC091271.1,
VMP1, PTRH2, USP32, APPBP2, ENSG00000259349, MRC2, LOC107985020, TANC2, AC005972.3, STRADA, SMURF2, ARHGAP27P1-BPTFP1-KPNA2P3, RGS9, PRKCA, BPTF, C17orf58, PRKAR1A, ENSG00000227036, SLC39A11, GPRC5C, ATP5PD, KCTD2, JPT1, TMEM94, MIR6785,
CASKIN2, LLGL2, FOXJ1, RNF157-AS1, CYGB, MXRA7, SEC14L1, SEPTIN9, LOC400622, ENSG00000267506, TNRC6C, SYNGR2, ENSG00000267737, SOCS3, SOCS3-DT, CYTH1, USP36, C1QTNF1, CBX2, CBX4, AC120024.1, CEP131, SLC38A10, AC145207.2, PCYT2,
MAFG, MILIP, CCDC57, CSNK1D, LINC01970, AC132872.1, ENSG00000279744, TBCD, TGIF1, PSMG2, SPIRE1, SEH1L, GATA6, GATA6-AS1, CABLES1, CABYR, OSBPL1A, DSC2, ENSG00000265888, RNF125, ENSG00000263917, RNF138, MAPRE2, ELP2, SLC39A6,
ENSG00000288917, ZBTB7C, ENSG00000286583, LIPG, MAPK4, LMAN1, PMAIP1, AC064801.1, PHLPP1, C2CD4C, BSG, ENSG00000267751, PTBP1, AC004528.2, MIDN, ENSG00000288704, DAZAP1, C19orf25, ADAMTSL5, ATP8B3, AC012615.4, KLF16, BTBD2, AMH, THOP1,
TLE2, MFSD12, AC005786.2, TJP3, NMRK2, SNORD37, AC016586.1, ZBTB7A, ENSG00000290068, TICAM1, ENSG00000289543, DNMT1, ICAM4, ICAM5, ICAM4-AS1, ENSG00000167807, FDX2, S1PR5, SLC44A2, TMED1, C19orf38, ZNF627, ZNF433-AS1, ENSG00000286098, ENSG00000213297,
ZNF625, ZNF709, ENSG00000269755, DHPS, ENSG00000285589, TRMT1, AC011446.3, ENSG00000267598, ZSWIM4, ENSG00000267519, PALM3, ENSG00000141858, AC011509.3, ENSG00000266913, PKN1, GIPC1, TPM4, KLF2-DT, C19orf44, CALR3, MED26, ENSG00000141979, TMEM38A, SMIM7, MYO9B,
HAUS8, USE1, NR2F6, ABHD8, MRPL34, TMEM221, COLGALT1, MAP1S, B3GNT3, SNORA68, ARRDC2, IFI30, JUND, MIR3188, PGPEP1, REX1BD, CRTC1, HOMER3, ENSG00000269019, SLC25A42, ENSG00000213999, ENSG00000064489, RFXANK, BORCS8, SUGP1,
MAU2, AC092067.1, CILP2, TSHZ3, ENSG00000267662, ZNF792, GRAMD1A, ENSG00000269303, NFKBID, FBXO17, AC011455.6, PLD3, PRX, SHKBP1, COQ8B, AXL, HNRNPUL1, TMEM91, PVR, CEACAM16-AS1, FOSB, VASP, EML2, CCDC8, SLC1A5,
NPAS1, INAFM1, SLC8A2, BICRA, BICRA-AS2, SELENOW, LIG1, ZSWIM9, ODAD1, LMTK3, SACK1E, DBP, SEC1P, MAMSTR, FUT1, TEAD2, DKKL1, GFY, PRR12, PTOV1, PTOV1-AS1, ENSG00000269352, IL4I1, ATF5, MYBPC2,
LRRC4B, ZNF616, PPP2R1A, ZNF808, ZNF83, LOC122539214, ZNF28, ZNF468, ZNF321P, ZNF160, MYADM, LENG9, RDH13, TNNT1, KMT5C, AC020922.4, COX6B2, TPRG1LP1, ID2, YWHAQ, RRM2, ROCK2, NBAS, GEN1, LAPTM4A,
ENSG00000223734, NCOA1, NRBP1, LINC01460, BABAM2, RBKS, FOSL2, WDR43, ATL2, HNRNPLL, MTA3, SIX2, SOCS5, ENSG00000222005, CALM2, ENSG00000273269, FBXO11, LOC100506235, FOXN2, LOC105374593, ACYP2, SPTBN1, CCDC88A, EFEMP1, ENSG00000233723,
REL, REL-DT, USP34, USP34-DT, B3GNT2, UGP2, ENSG00000289943, ENSG00000226756, ENSG00000288986, SLC1A4, RAB1A, LOC105369167, PPP3R1, AC017083.1, NAGK, AC007881.3, PAIP2B, CYP26B1, DCTN1, RTKN, DOK1, LOXL3, POLE4, KDM3A, CD8A,
ZNF892, ENSG00000289370, ARID5A, SULT1C2P2, LIMS1, GCC2-AS1, TMEM87B, AC093675.1, ZC3H6, TMEM37, AC068282.2, POLR2D, DARS1, DARS1-AS1, CXCR4, ZEB2, RND3, CACNB4, AC079790.1, NR4A2, TANC1, RBMS1, SCN9A, PHOSPHO2, CFAP210,
ENSG00000213160, ERICH2, ENSG00000234350, ENSG00000288958, SP3, HOXD8, PDE11A, FKBP7, CERKL, NABP1, ENSG00000288900, PGAP1, HSPE1, HSPD1, HSPE1-MOB4, AC064836.3, ENSG00000227946, PNKD, DNAJB2, DNPEP, SPEG, INHA, OBSL1, CUL3, IRS1,
AC010735.2, TRIP12, FBXO36, ENSG00000230385, PTMA, MIR1244-1, EFHD1, ZCCHC3, NRSN2-AS1, NRSN2, SNPH, STK35, NOP56, MIR1292, IDH3B, ENSG00000228293, MRPS26, LZTS3, ENSG00000289183, CDC25B, MAVS, RNF24, SMOX, RASSF2, PLCB4,
DSTN, INSM1, NKX2-2, FOXA2, NXT1, CST3, ACSS1, ZNF337-AS1, HM13-AS1, BCL2L1, ASXL1, NOL4L, AL133343.1, CBFA2T2, NECAB3, AL121906.1, CHMP4B, ZNF341-AS1, ITCH, ENSG00000289720, TP53INP2, PROCR, EPB41L1, TGIF2, TGIF2-RAB5IF,
DSN1, SNHG17, SNHG11, PLCG1, PLCG1-AS1, MYBL2, YWHAB, AL008725.1, DBNDD2, SLC12A5, SLC12A5-AS1, SNAI1, AL161937.1, LINC01275, BCAS4, PMEPA1, NKILA, STX16, STX16-NPEPL1, ADRM1, SLCO4A1, AL357033.1, AL357033.3, LOC105372725, STMN3,
SAMD10, SOX18, TCEA2, NRIP1, CXADR, BTG3, BTG3-AS1, C21orf91, ATP5PF, GABPA, ADAMTS1, ENSG00000156273, OLIG2, ENSG00000223799, IL10RB, GART, SON, ITSN1, CRYZL1, SLC5A3, MRPS6, ENSG00000272657, RCAN1, CBR3, CBR3-AS1,
HLCS, HLCS-AS1, TTC3, PIGP, DYRK1A, AP001437.1, AP001437.2, PSMG1, AF129408.1, BRWD1, ENSG00000255568, GET1, LCA5L, SH3BGR, PRDM15, SLC37A1, PDE9A, AP001628.2, NDUFV3, PDXK, AATBC, LRRC3, LRRC3-DT, SUMO3, SLX9,
LINC01547, ADARB1, POFUT2, ENSG00000223768, SLC19A1, ENSG00000288885, ENSG00000289511, IL17RA, TMEM121B, LINC01664, ADA2, CECR2, AC004471.1, HIRA, MRPL40, TXNRD2, RTN4R, DGCR6L, AC007663.3, KLHL22, SNAP29, PI4KA, UBE2L3, YPEL1, MAPK1,
ENSG00000286129, PRAME, PRAME-AS, ENSG00000224277, SGSM1, TTC28, HSCB, CHEK2, LOC102723305, RNF185, MIR3928, PISD, TOM1, AL008635.1, RBFOX2, Z95114.4, MYH9, GGA1, TRIOBP, GCAT, MICALL1, POLR2F-AS1, ENSG00000291015, JOSD1, SUN2,
APOBEC3B, APOBEC3C, PDGFB, SACK1F, TNRC6B, MIR1281, EP300, ACO2, TOB2, ENSG00000289841, MIR33A, TCF20, ENSG00000182057, SERHL2, SCUBE1-AS1, NUP50, NUP50-DT, KIAA0930, FBLN1, ATXN10, TTC38, CELSR1, ENSG00000288754, TBC1D22A, MAPK11,
NCAPH2, LMF2, MAPK8IP2, BHLHE40, AC026202.2, THUMPD3-AS1, CIDEC, JAGN1, VGLL4, PPARG, CAND2, IQSEC1, TMEM43, RBSN, ENSG00000289750, CAPN7, COL6A4P1, ANKRD28, AC090945.1, TBC1D5, LOC105376975, SATB1, KAT2B, UBE2E2, UBE2E2-DT,
UBE2E1, ENSG00000223791, THRB, ENSG00000228791, ENSG00000272554, RARB, TGFBR2, OSBPL10, CMTM8, AC097639.1, CMTM6, DYNC1LI1, ACVR2B, CSRNP1, AC092053.2, MYRIP, ZNF621, CTNNB1, SS18L2, SEC22C, ENSG00000289558, AC006058.3, NBEAL2, KIF9, PTPN23,
PTPN23-DT, SCAP, ZNF589, PLXNB1, CELSR3, P4HTM, LOC124909376, DALRD3, NDUFAF3, DAG1, RNF123, MST1, MON1A, RBM6, MIR5787, SEMA3B, CISH, MAPKAPK3, DCAF1, RAD54L2, DUSP7, TWF2-DT, TWF2, GLYCTK, ARHGEF3,
AC097358.2, RPP14, HTD2, PSMD6, MAGI1, MITF, FOXP1, SHQ1, GXYLT2, GBE1, EPHA6, LOC124909397, CPOX, TOMM70, LNP1, ZBTB11, ZBTB11-AS1, SLC35A5, ATG3, BOC, ZBTB20, AC026341.1, POGLUT1, KALRN, ITGB5,
ZNF148, ENSG00000289324, OSBPL11, EEFSEC, RUVBL1, GATA2, ENSG00000244300, RPN1, CFAP92, RPL32P3, RAB6B, AMOTL2, EPHB1, STAG1, SLC35G2, DZIP1L, ZBTB38, GK5, ATR, DIPK2A, PLSCR1, HLTF, PFN2, MME, TIPARP,
ENSG00000240875, LINC00881, ENSG00000289409, RSRC1, C3orf80, IL12A-AS1, GOLIM4, AC069243.1, PHC3, SKIL, RPL22L1, TNIK, ENSG00000279673, USP13, CCDC39, AP2M1, DNAJB11, TBCCD1, ENSG00000290021, LPP, LPP-AS2, TPRG1, ENSG00000234076, CCDC50, LINC02026,
LOC102724877, ENSG00000289385, ENSG00000214145, LOC124909475, SDHAP2, TNK2, ENSG00000289747, ENSG00000232065, NCBP2, NCBP2AS2, DLG1, DLG1-AS1, FYTTD1, RUBCN, LRCH3, DRC9, LMLN, SLBP, NSD2, ADD1, ENSG00000249673, NSG1, STX18, STX18-AS1, MRFAP1,
CC2D2A, LCORL, SLIT2, DHX15, PI4K2B, RBPJ, PCDH7, FAM114A1, MIR574, RFC1, SMIM14, SMIM14-DT, PDS5A, ENSG00000205794, N4BP2, RBM47, APBB2, LIMCH1, SLAIN2, DCUN1D4, LOC107986281, REST, EPHA5, EPHA5-AS1, RUFY3,
AC009570.1, ADAMTS3, ANKRD17, ANKRD17-DT, ENSG00000250339, G3BP2, USO1, NUP54, ENSG00000286074, SEPTIN11, ENSG00000289586, CCNI, ENSG00000289496, CNOT6L, ENSG00000289379, MRPL1, FRAS1, RASGEF1B, HNRNPD, ENSG00000272677, SEC31A, COPS4, COQ2, ABRAXAS1, NKX6-1,
WDFY3, WDFY3-AS2, AFF1, C4orf36, KLHL8, HERC3, SNCA, SNCA-AS1, CCSER1, GRID2, PDLIM5, RAP1GDS1, ENSG00000214559, ENSG00000289532, EIF4E, AC019131.1, NFKB1, UBE2D3, ENSG00000246560, CISD2, CXXC4-AS1, CXXC4, GSTCD, INTS12, NPNT,
PAPSS1, SGMS2, CYP2U1-AS1, LEF1, LEF1-AS1, COL25A1, COL25A1-DT, ELOVL6, ENSG00000288913, NEUROG2, CAMK2D, UGT8, PDE5A, TRPC3-AS1, AC097462.3, HSPA4L, MFSD8, ABHD18, LARP1B, JADE1, ELF2, ENSG00000288785, ENSG00000145391, RNF150, GAB1,
HHIP, HHIP-AS1, ANAPC10, ABCE1, ENSG00000285713, ENSG00000151611, LRBA, RPS3A, FBXW7, MIR4453HG, MIR4453, ARFIP1, TIGD4, TRIM2, TMEM131L, DCHS2, PDGFC, PPID, DDX60, PALLD, SH3RF1, GALNT7, GALNT7-DT, AC108169.1, ENSG00000177822,
AC108142.1, WWC2, ING2, ING2-DT, CASP3, PRIMPOL, CENPU, UFSP2, CFAP96, ZDHHC11B, LOC124906471, BRD9, TRIP13, IRX4, ENSG00000249116, LINC02226, MIR4458HG, AC091965.1, CMBL, MARCHF6, MARCHF6-DT, RAI14, NIPBL, NIPBL-DT, GHR,
HMGCS1, EMB, PARP8, ENSG00000289056, PLPP1, PDE4D, PDE4D-AS1, ELOVL7, ZSWIM6, ENSG00000288936, SHISAL2B, MAST4, ENSG00000229666, PIK3R1, AK6, RAD17, TAF9, TNPO1, ENSG00000249085, HEXB, ENC1, CERT1, POLK, F2R, ENSG00000225407,
ENSG00000289924, HOMER1, ZFYVE16, ENSG00000289317, FAM151B, FAM151B-DT, ATG10, ENSG00000289462, TMEM161B, TMEM161B-DT, MEF2C-AS2, POLR3G, MBLAC2, LYSMD3, ADGRV1, NR2F1, MIR2277, ENSG00000287180, MCTP1, RHOBTB3, CAST, AC009126.1, RGMB, RGMB-AS1, CHD1,
LOC100289230, PAM, MACIR, MAN2A1, APC, SEMA6A, SEMA6A-AS2, ENSG00000249494, DMXL1, LOX, ALDH7A1, LMNB1, LMNB1-DT, SLC12A2, SLC12A2-DT, FBN2, RAPGEF6, FNIP1, ENSG00000273217, ENSG00000279584, SLC22A4, AFF4, AFF4-DT, ENSG00000288758, C5orf15,
PPP2CA, MIR3661, ENSG00000270177, ENSG00000272772, CDKL3, UBE2B, ENSG00000273345, JADE2, TXNDC15, PITX1, AC008406.3, TGFBI, HNRNPA0, FAM13B, ENSG00000246323, CDC23, ENSG00000120709, CDC25C, EGR1, ENSG00000289267, ETF1, ENSG00000289155, UBE2D2, PSD2-AS1, PURA,
LOC124900193, CYSTM1, ANKHD1, ANKHD1-EIF4EBP3, VTRNA1-1, ENSG00000292256, PCDHAC1, ENSG00000288892, DIAPH1, ENSG00000228737, PCDH1, NDFIP1, SPRY4, ADRB2, PPARGC1B, ENSG00000254333, ANXA6, AC008641.1, MFAP3, FAM114A2, LARP1, ADAM19, HMMR, PANK3, STK10,
UBTD2, LOC105377730, ENSG00000289170, ERGIC1, CREBRF, BNIP1, STC2, CPEB4, CPLX2, CDHR2, EIF4E1B, UIMC1, FGFR4, NSD1, GRK6, PRR7, DBN1, PDLIM7, FAM193B, ENSG00000272459, RUFY1, HNRNPH1, RNF130, MAPK9, FLT4,
MGAT1, ZFP62, DUSP22, ENSG00000287265, GMDS, GMDS-DT, LINC01600, LINC02521, SERPINB1, SERPINB6, RIPK1, TUBB2B, ENSG00000288840, ENSG00000270504, AL138831.2, ENSG00000288904, AL136309.4, ECI2, ECI2-DT, LYRM4-AS1, RREB1, AL139095.5, TXNDC5, BLOC1S5, BLOC1S5-TXNDC5,
ENSG00000285219, PAK1IP1, C6orf52, TMEM14C, MAK, SMIM13, TMEM170B, AL022724.2, HIVEP1, PHACTR1, GFOD1, SIRT5, ENSG00000234261, JARID2, JARID2-AS1, DTNBP1, MYLIP, GMPR, FAM8A1, ENSG00000286885, NUP153, ENSG00000272269, KIF13A, TPMT, KDM1B,
LNC-LBCS, ID4, E2F3, SOX4, AL512380.2, LOC105374971, ALDH5A1, KIAA0319, TDP2, ACOT13, CARMIL1, H4C1, H2BC6, ENSG00000283064, H4C4, LINC00240, H4C9, ENSG00000290032, ZSCAN16, ENSG00000287279, TRIM27, GABBR1, HLA-F, HLA-F-AS1, ENSG00000227758,
ENSG00000273340, AL645939.4, AL645939.5, HLA-L, TRIM39, HCG18, ENSG00000270604, RPP21, ENSG00000288805, PRR3, GNL1, C6orf136, PPP1R18, DDR1, GTF2H4, ENSG00000288473, HCG27, AL662844.4, ENSG00000288587, MICB, MICB-DT, NFKBIL1, ATP6V1G2, APOM, BAG6,
C6orf47, CSNK2B, GPANK1, ENSG00000263020, VWA7, VARS1, LSM2, ENSG00000289637, HSPA1B, ENSG00000289829, SLC44A4, EHMT2-AS1, ZBTB12, SKIC2, NELFE, WHR1, DXO, TNXB, ENSG00000286974, PPT2, PPT2-EGFL8, LOC100507547, ENSG00000285085, PBX2, BRD2,
HLA-DPA1, SLC39A7, RNY4P10, RXRB, MIR219A1, RING1, ENSG00000288751, B3GALT4, PFDN6, WDR46, RGL2, ENSG00000289100, TAPBP, DAXX, PHF1, ITPR3, HMGA1, PACSIN1, ILRUN, ILRUN-AS1, SNRPC, BLTP3A, ZNF76, PPARD, RPL10A,
TEAD3, CLPSL2, MAPK14, BRPF3, ENSG00000246982, PIM1, CMTR1, MDGA1, ZFAND3, ZFAND3-DT, GLO1, NFYA, OARD1, FOXP4, FOXP4-AS1, TFEB, ENSG00000124593, FRS3, PRICKLE4, BYSL, MED20, ENSG00000288721, CCND3, TRERF1, TBCC,
BICRAL, CUL7, PTK7, TTBK1, ZNF318, ENSG00000287055, DLK2, TJAP1, MAD2L1BP, TMEM63B, MRPL14, SLC35B2, NFKBIE, SUPT3H, RUNX2, ENSG00000271857, ENPP5, CD2AP, ENSG00000270761, EFHC1, PAQR8, TRAM2, TRAM2-AS1, GSTA4, RN7SK,
SACK1B, DST, BEND6, LMBRD1, SENP6, PHIP, AL356776.2, ELOVL4, LOC124901351, TENT5A, IBTK, ME1, GJB7, SLC35A1, RRAGD, BACH2, ENSG00000260271, MAP3K7, MIR2113HG, POU3F2, LIN28B, POPDC1, POPDC1-AS1, LINC02532, PDSS2,
AFG1L, SESN1, CEP57L1, MICAL1, WASF1, GTF3C6, REV3L, TRAF3IP2-AS1, MARCKS, HDAC2, ENSG00000228624, DSE, DCBLD1, CEP85L, MAN1A1, AL078600.1, GJA1, PKIB, HEY2, MYB, MAP3K5, TNFAIP3, HEBP2, ENSG00000215878, ABRACL,
HECA, CITED2, HIVEP2, AIG1, PHACTR2, LTV1, PLAGL1, STX11, UTRN, UST, TAB2, PCMT1, ULBP1, RAET1K, PPP1R14C, AKAP12, RGS17, SCAF8, SNX9, SYNJ2, TMEM181, DYNLT1, EZR, LINC02901, RSPH3,
TAGAP-AS1, MAP3K4, MAP3K4-AS1, ENSG00000112541, LINC00602, FRMD1, AL009176.1, FAM120B, PDGFA, PDGFA-DT, GET4, GPR146, MIR4648, IQCE, SDK1, RNF216P1, RBAK, RBAK-RBAKDN, WIPI2, TNRC18, AC092171.4, PMS2, AIMP2, EIF2AK1, RAC1,
DAGLB, GRID2IP, ZDHHC4, RPA3, UMAD1, ENSG00000283549, BZW2, ITGB8, ENSG00000285592, SP4, ENSG00000290069, CDCA7L, SNHG26, IGF2BP3, ENSG00000289109, TRA2A, GSDME, ENSG00000288962, CBX3, HNRNPA2B1, SNX10-AS1, LINC02981, ENSG00000253552, HOXA9, HOXA10
